# viiatissue

Organism: Homo sapiens
Source: Harmonizome dataset GeneRIF Biological Term Annotations
Set type: biological term
Association: gene-biological term associations from literature-supported statements describing functions of genes
Measurement: association by literature curation

Genes (8):
PROS1 F7 F8A1 F3 F2RL1 TFPI F2R F10
